Gene set: AWBR(WBbt:0003828)
Species: Caenorhabditis elegans
Database: WormEnrichr library Anatomic Associations WormBase 2018
Set type: genes associated with an anatomical structure

Genes (74):
aho-3, arr-1, arrd-4, C33A12.4, cank-26, ceh-37, cho-1, cng-3, daf-11, daf-25, dgk-3, dkf-1, dsc-1, dyf-11, egl-30, fkh-2, glna-3, gpa-6, gpc-1, hda-4, ift-81, inx-19, K07C11.10, kap-1, kin-29,
kqt-3, lim-4, lin-4, lst-1, mef-2, mir-124, mks-5, myrf-1, ncs-1, nhr-67, nlp-3, nlp-9, nphp-1, npr-5, odr-1, odr-3, odr-4, odr-8, oig-8, osm-3, pef-1, pnc-1, rgs-3, selt-1.1, selt-1.2,
ser-5, ser-6, sox-2, srab-1, srab-16, srab-24, srab-4, srd-23, srsx-3, sru-38, str-1, str-163, str-220, str-44, tax-2, tbb-4, tbx-2, trpa-1, ttx-7, tub-1, unc-17, unc-9, wrk-1, Y55D5A.1
